# GOBP_ICOSANOID_METABOLIC_PROCESS

Organism: Mus musculus
Source: MSigDB 2026.2.Mm, GO biological process

icosanoid metabolic process

Members (157):
Cyp2c69 Ptges Cyp2a4 Alox12b Cyp2u1 Alox5ap Cyp2f2 Ptges2 Mgst2 Ptges3l Gpx1 Hpgd Mif Dagla Cyp4f13 Ggt5 Cyp2d34 Fcer1a Cyp2j5 Cyp1a2 Ptges3 Dpep1 Ces2a Hpgds Alox12e
Cyp2d10 Cyp2d11 Cyp2e1 Cyp2c55 Gstm1 Ces2h Cyp2d9 Acox1 Daglb Cyp2t4 Avpr1a Cyp2c70 Akr1c12 Tlr2 Cyp4a29 Cyp2c38 Sirt1 Ncf1 Gstp2 Ptgs2 Cyp2b9 Cyp2b10 Ces2f Ighe Ephx1
Alox5 Akr1c14 Ltc4s Cyp4a14 Cyp2j11 Akr1c20 Mapk9 Edn2 Mgst3 Pnpla8 Ptgs1 Cyp2c67 Akr1c19 Cyp2j7 Alox15 Cyp4a30b Akr1b7 Sco1 Cyp4f14 Prxl2b Mgll Akr1cl Cyp2b23 Pla2g4a Ces2c
Cyp2j6 Cyp4a31 Gsta1 Cd74 Tbxas1 Cyp4f40 Gstp3 Abcc10 Alox8 Cyp2c23 Prg3 Pla2g2f Fads1 Cyp2c37 Pla2g3 Akr1c6 Atp6v1b1 Cyp2s1 Cyp2c29 Edn1 Pla2g4f Ces2b Anxa1 Cthrc1 Syk
Akr1c13 Cyp2b19 Cyp4f15 Cyp1b1 Fabp1 Cyp2c54 Camp Fabp5 Plaa Cyp2c66 Il1b Akr1c18 Comt Ces2e Gstp1 Avp Gpx4 Ptgds Cyp2j8 Scp2 Akr1b1 Cyp2j13 Cyp4a10 Pdpn Pla2g10
Ahr Cyp2c65 Cyp2c40 Cyp2c50 Akr1c21 Pibf1 Ptgis Cyp2a5 Cyp2j9 Cyp2j12 Cyp2d22 Cyp4f18 Cyp2c39 Alox12 Ces2g Aloxe3 Tlr4 Cyp4a32 Sphk1 Cyp2c68 Cyp2a12 Pla2g5 Tnfrsf1a Cyp4a12b Abcc1
Ptgr2 Sigmar1 Cyp4a12a Dpep2 Cyp2d26 Lta4h Ptgr1

Exact source: GO:0006690
